ovary cell line
Homo sapiens, TISSUES (Jensen lab), knowledge channel; confidence from 1 to 5

Identifier: BTO:0000977
Child terms with annotated genes: ovary cancer cell line (4)
Aspect: BrendaTissueOBO

Genes annotated directly: confidence 4, UniProtKB-RC (4):
CD47, RAMAC, TP53, TSHR
